HES7 (Homo sapiens): relations recorded in MSigDB transcription factor motif sets

HES7 has its expression controlled by MTF1; NR1H4; OR5I1; PAX4; PTF1A; RXRA; SMAD3; SP1; TCF3; VDR; ZEB1.